Relations of Homo sapiens GIMAP4 in curated interaction databases, through Pathway Commons

GIMAP4 interacts with APP (BioGRID) [PMID 21244100, 21832049]; CFTR (IntAct) [PMID 35156780]; GNA13 (BioGRID) [PMID 33961781]; RBFOX2 (BioGRID) [PMID 34133714].